autosomal recessive nonsyndromic deafness 1B
Rattus norvegicus, Alliance of Genome Resources disease annotations

An autosomal recessive nonsyndromic deafness that is characterized by prelingual onset with usually stable hearing loss and has material basis in mutation in the GJB6 gene on chromosome 13q12.

Identifier: DOID:0110476
Synonyms: autosomal recessive deafness 1B; AUTOSOMAL RECESSIVE NONSYNDROMIC HEARING LOSS 1B; DFNB1B
Parent terms: is a autosomal recessive nonsyndromic deafness
Evidence codes: IEA electronic annotation

Associated genes (1):
- Gjb6 (gap junction protein, beta 6): implicated via orthology, IEA based on GJB6 (Hsa)
